Organism: Homo sapiens
Source: miEAA, GO Annotations indirect mature

microRNAs (31):
hsa-miR-7-5p, hsa-miR-16-5p, hsa-miR-155-5p, hsa-miR-199a-3p, hsa-miR-124-3p, hsa-miR-744-5p, hsa-miR-496, hsa-miR-652-3p, hsa-miR-222-3p, hsa-miR-27b-3p, hsa-miR-196b-5p, hsa-miR-3188, hsa-miR-373-3p, hsa-miR-99b-5p, hsa-miR-520c-3p, hsa-miR-99a-5p, hsa-miR-224-5p, hsa-miR-27a-3p, hsa-let-7a-5p, hsa-miR-101-3p, hsa-miR-218-5p, hsa-miR-877-3p, hsa-let-7c-5p, hsa-miR-181b-5p, hsa-miR-497-5p,
hsa-miR-193a-5p, hsa-miR-484, hsa-miR-125a-5p, hsa-miR-128-3p, hsa-miR-100-5p, hsa-miR-144-3p

microRNA set: RNA polymerase III type 1 promoter sequence-specific DNA binding (GO:0001002)
